metanephric comma-shaped body morphogenesis (GO:0072278)
Homo sapiens, miEAA, GO Annotations indirect mature

microRNAs (10):
hsa-miR-100-3p, hsa-miR-1180-5p, hsa-miR-1252-5p, hsa-miR-146b-5p, hsa-miR-199a-5p, hsa-miR-199b-5p, hsa-miR-3200-5p, hsa-miR-345-5p, hsa-miR-7114-3p, hsa-miR-8068
